Organism: Homo sapiens
Source: miEAA, miRPathDB GO Biological process mature

microRNAs (2):
- hsa-miR-204-5p
- hsa-miR-22-3p

microRNA set: brain-derived neurotrophic factor receptor signaling pathway
